desquamative interstitial pneumonia
Homo sapiens, Rat Genome Database disease ontology annotations

An idiopathic interstitial pneumonia that is characterized by the accumulation of bronchiolocentric alveolar macrophages in alveolar spaces and interstitial inflammation and involves mild bronchiolar fibrosis and chronic inflammation.

Identifier: DOID:0050158
Synonyms: DIP; familial desquamative interstitial pneumonia; familial desquamative interstitial pneumonitis; ILD, DESQUAMATIVE; Interstitial Lung Disease, Desquamative; RBILD
Parent terms: is a idiopathic interstitial pneumonia; is a interstitial lung disease; is a genetic disease
Evidence codes: ISS sequence or structural similarity

Genes annotated directly (1):
- SFTPC (surfactant protein C): ISS from MouseDO
